microRNA set: positive regulation of bile acid biosynthetic process (GO:0070859)
Species: Homo sapiens
Database: miEAA, GO Annotations indirect mature

microRNAs (32):
- hsa-miR-6882-5p
- hsa-miR-550b-3p
- hsa-miR-500b-3p
- hsa-miR-4770
- hsa-miR-200b-5p
- hsa-miR-129-5p
- hsa-miR-2682-3p
- hsa-miR-3152-5p
- hsa-miR-7151-3p
- hsa-miR-6781-3p
- hsa-miR-143-3p
- hsa-miR-6088
- hsa-miR-7114-5p
- hsa-miR-6833-5p
- hsa-miR-335-5p
- hsa-miR-20b-3p
- hsa-miR-4252
- hsa-miR-3130-3p
- hsa-miR-153-3p
- hsa-miR-4708-5p
- hsa-miR-6807-5p
- hsa-miR-4438
- hsa-miR-4534
- hsa-miR-6504-3p
- hsa-miR-8055
- hsa-miR-8082
- hsa-miR-3137
- hsa-miR-3190-3p
- hsa-miR-4774-3p
- hsa-miR-218-5p
- hsa-miR-200a-5p
- hsa-miR-6836-3p
